pyridoxal oxidase activity
Homo sapiens, Gene Ontology annotations

Catalysis of the reaction:  pyridoxal + H2O + O2 = 4-pyridoxate + H+ + H2O2.

Identifier: GO:0004732
Parent terms: is a aldehyde oxidase activity
Aspect: molecular function
Evidence codes: IEA electronic annotation; ISS sequence or structural similarity

Genes annotated directly (1):
- AOX1 (aldehyde oxidase 1): enables, IEA; ISS
